NCIH1734
Homo sapiens, Harmonizome dataset CCLE Cell Line Gene CNV Profiles

disease: adenocarcinoma; non-small cell lung cancer (Cell Line Ontology, CLO_0008015)

Set type: cell line
Association: gene-cell line associations by copy number variation of gene across cell lines
Measurement: copy number variation by microarray

High copy number (423):
PPM1L, TAB2, SSX7, BMP15, SSX8P, TCF20, CAHM, DKFZp451B082, PACRG-AS1, QKI, FSD1L, PACRG, PDCD10, SERPINI1, LRRC77P, SHROOM4, GOLIM4, CYP2D7, CYP2D6, NDUFA6-DT, SLC7A14, CLDN11, TMEM132B, WDR49, MIR551B,
GSTA2, RPS6KA2, ADAM3A, LINC02877, ARL14, KPNA4, SCARNA7, SLITRK3, TMEM14EP, B3GALNT1, LINC01192, SKIL, PRKCI, P2RY1, RAP2B, EGFEM1P, MBNL1-AS1, ARHGEF26-AS1, AADACL2, AADACP1, ZBBX, BCHE, GPR160, LOC100128164, LRRIQ4,
SAMD7, SEC62, MBNL1, DPF3, LRRC34, PHC3, SUCNR1, AADAC, NUDT11, B3GAT1, B3GAT1-DT, OGFRP1, ACAD8, LOC100128239, THYN1, JAM3, NCAPD3, GK5, LRRC31, SLC25A51P1, SLCO2A1, NUDT10, MAGED1, GSPT2, VPS26B,
ZNF239, ZNF487, TERC, ACTRT3, MYNN, GLB1L3, RMND5A, RNF103-CHMP3, MIR569, SLC25A21-AS1, MIR4503, TBC1D3B, SLC44A1, SLC2A2, TNIK, AMD1, METTL24, GPR6, DDO, FOXA1, GTF3C6, RPF2, GSTM2P1, MIPOL1, LINC00578,
CDC40, WASF1, PAX9, CDK19, MARCKS, MROCKI, HDAC2, PCED1B, PCED1B-AS1, SLC22A16, SLC16A7, HS3ST5, SLC16A10, MIR4698, CBLL2, RWDD1, CALHM5, CALHM4, RFPL4B, NKX2-1, NKX2-8, INSM2, NFKBIA, CALHM6, BRMS1L,
PTCSC3, RALGAPA1, TRAPPC3L, KPNA5, ZUP1, FAM162B, RSPH4A, GXYLT1, TSPYL1, YY2, LRIG3, FIG4, DSE, SLC60A2, DDX53, PTCHD1, MIR26A2, CTDSP2, SLC38A4, PHEX-AS1, TSPYL4, SHLD2P3, SFTA3, MBIP, COL10A1,
TPI1P3, ZCRB1, NT5DC1, REV3L, ASF1A, MCM9, MIR548B, LINC00938, TRAF3IP2, TRAF3IP2-AS1, PHEX, CNKSR2, EIF2S3, ZFX-AS1, PRDX4, AMIGO2, VGLL2, RFX6, AVIL, TSFM, PPHLN1, GPRC6A, PRICKLE1, TUBE1, FAM229B,
CCN6, LAMA4, PLEKHA8P1, DBX2, RACGAP1P1, SLC38A1, SCAF11, SMPX, MBTPS2, KLHL34, LINC02880, YAF2, GLB1L2, LOC285762, MPV17L2, RAB3A, PIK3R2, IFI30, PDE4C, NUS1, MAST3, ZFX, CXorf58, KLHL15, ACOT9,
METTL1, EEF1AKMT3, CYP27B1, SI, ROS1, SLC38A2, ARID2, LOC729966, IQCN, JUND, MIR3188, FRK, SMS, LOC100287632, FAM184A, GJA1, FYN, ATP8B1, APOO, DCBLD1, GOPC, TWF1, PUS7L, IRAK4, CDK4,
MARCHF9, TSPAN31, NBAS, NELL2, AGAP2-AS1, AGAP2, ADAMTS20, LSM4, ANO6, SLC2A13, BRD7P3, KIF21A, LRRK2, MYCT1, VIP, MAN1A1, ZBTB2, SAT1, MIR548AJ2, SLC25A21, IYD, HSF2, SERINC1, MIR3189, SLC35F1,
DCPH1, REDIC1, ABCD2, LRRC25, ALG10B, SSBP4, ISYNA1, GEMIN6, MTRF1L, RGS17, FBXO5, LOC375196, SCARNA9L, RPS6KA3, EIF1AX, MORN2, DHX57, ARHGEF33, SOS1, TMEM117, FABP7, SMPDL3A, TBC1D32, TCIM, AKAP12,
PPP1R14C, GDF15, CEP85L, OPRM1, RMND1, TMEM242, MAP7D2, MIR23C, LOC729609, SYNE1, RAET1L, RAET1E, ULBP1, ULBP2, RAET1G, RAET1E-AS1, RAET1K, ULBP3, IPCEF1, GTF2H5, PLN, TP53TG3D, PGPEP1, GRID1, STXBP5-AS1,
SERAC1, CCDC170, SCAF8, PKIB, SOD2, BCLAF3, CLDN20, TFB1M, ANKUB1, COMMD2, DAP3, MSTO2P, LRP11, WTAP, MIR3692, TAGAP, RSPH3, DYNLT1, MRPL18, SNORA29, TCP1, SNORA20, ACAT2, LOC100129518, NUP43,
TULP4, CNKSR3, LOC100129520, ARHGAP36, SYNJ2-IT1, SNX9, MTHFD1L, LINC02901, SH3KBP1, FNDC1, MAS1, OSTCP1, PNLDC1, SLC22A2, AIRN, LPAL2, IGF2R, LOC729603, SLC22A1, SLC22A3, PCMT1, NRG3, MIR3918, SYNJ2, PLG,
PABIR2, NOX3, IDO1, LRP4-AS1, CNTN1, SPRY2, PPIL4, KATNA1, ZC3H12D, SUMO4, OCRL, APLN, IGSF9B, KCNU1, ENOX2, MIR4466, RTL8C, RTL8B, FGF13-AS1, MIR504, FGF13, ADAM2, LOC100130964, SLC9A9-AS1, SMARCA1,
TIAM2, SYTL3, ADAM18, IDO2, EZR, OR13H1, SASH3, LATS1, DCAF12L1, SH2D1A, STAG2, RAB33A, ZNF280C, SLC25A14, MAP3K4, ETDB, PABIR3, MOSPD1, RTL8A, SMIM10, SMIM10L2B, ZNF75D, AGPAT4-IT1, ARID1B, SLC9A9,
CPNE8, AGPAT4, GINM1, ACTRT1, TMEM181, IGSF1, ZDHHC9, XPNPEP2, ELF4, BCORL1, AIFM1, PRR32, DCAF12L2, LDOC1, GPR119, RBMX2, CT55, SMIM10L2A, INTS6L, F9, FHL1, SLC9A6, MMGT1

Low copy number (427):
ADAM10 MIR5092 PF4V1 UMPS LOC100129550 HSPBAP1 SLC49A4 DTX3L PARP14 CD86 WDR5B PARP15 FAM162A KPNA1 MIX23 GOLGB1 IQCB1 CSTA MIR5002 ROPN1 CCDC14 PDIA5 TCTN3 PRKCB NEO1
MIR198 LRRC58 CFAP91 NDUFB4 COX17 NR1I2 B4GALT4 UPK1B TEX55 RPL35A DRC9 ANKRD18DP LMLN SLC15A2 ILDR1 ITGB5 PARP9 RABL3 EAF2 CASR ARGFX HCLS1 RHBDD3 MYLK-AS1 MIR3942
SLC12A8 ALDH18A1 PER3 POPDC2 HGD GPR156 IGSF11-AS1 CHST3 FYTTD1 BDH1 MIR4797 DLG1-AS1 LOC220729 MIR922 GSK3B STXBP5L EMID1 LRCH3 IGSF11 FSTL1 CD80 TIMMDC1 ADPRH TMEM39A POGLUT1
DLG1 RUBCN DPH6 ADCY5 ZNRF3-AS1 C22orf31 PLA1A GTF2E1 ZNF429 POLQ BAGE MYLK ARHGAP31 EPHA3 TRAPPC12 RNASEH1-DT RNASEH1 ADI1 ZNRF3 LOC100506274 KLF11 CYS1 LINC01304 SOX11 LOC400940
PXDN MYT1L-AS1 RPS7 PAK1 COLEC11 GRHL1 MIR3125 LINC00487 GRASLND HACD2 NTSR2 MIR4262 SLC66A3 LINC00570 ATP6V1C2 PDIA6 KCNF1 ODC1 SNORA80B RRM2 MIR4261 LINC01249 ANGPT2 INPP5A SILC1
FBXO40 TRIB2 RSAD2 LOC100506474 E2F6 CIMIP5 MIR4429 KIDINS220 ID2 ITGB1BP1 IAH1 CPSF3 MID1 SEC22A ACP1 KREMEN1 LPIN1 CMPK2 FLJ33534 ROCK2 GREB1 ADAM17 KDM4C MBOAT2 PTPRT
SEMA5B YWHAQ SUGT1 HNRNPA1L2 LINC01115 TMEM18 ALKAL2 UTP14C ALG11 MRPS31P5 NEK3 NEK5 CCDC70 DHRS12 MIR4703 DLEU7-AS1 RNASEH2B-AS1 RNF144A BSN BSN-DT SIAH3 THSD1 MIR759 CNMD PCDH8
VPS36 CKAP2 SH3YL1 TPO WDFY2 RNASEH2B MCPH1 DALRD3 MIR425 IMPDH2 NDUFAF3 MIR191 WDR6 P4HTM SUCLA2 NUDT15 MED4 MED4-AS1 CTAGE10P INPP4B SLC25A20 PRKAR2A MIR3613 SPRYD7 KCNRG
TRIM13 MIR16-1 MLNR STK25 BOK RTP5 PDCD1 LINC00563 RUBCNL ZC3H13 CPB2-AS1 CPB2 RYR3 FAM124A SERPINE3 MIR5693 ITM2B ATP7B QARS CIMIP7 OLFM4 EBPL ARL11 HPCAL1 ARIH2OS
ARIH2 SEPTIN2 NICN1 DLEU7 HDLBP TCTA AMT GPX1 IHO1 PHF11 MIR15A SETDB2 THAP4 ATG4B LAMB3 CDADC1 ANO7 NEU4 DAG1 NOL10 MIR2276 ARPC1A INTS6 USP19 CCDC71
LAMB2P1 LAMB2 KLHDC8B QRICH1 D2HGDH GAL3ST2 KPNA3 ST13P4 MIR4271 C3orf62 DLEU2 DLEU1 PPP1R7 GGT3P LCP1 TMEM272 LINC00298 USP4 DTYMK ING5 RNU6-66P FAM110C RNU6-64P ESD MIR1297
CYSLTR2 FNDC3A FARP2 RCBTB1 RB1-DT LINC00462 MIR5007 LINC00299 RHOA MYT1L HTR2A UBE2Q2P16 LOC728323 CIMAP1B BAGE3 BAGE4 BAGE2 PASK LRCH1 CAB39L MC3R OCLN MIMS2 FAM209A GCNT7
RTF2 FAM209B AURKA CASS4 CSTF1 SUMO1P1 ZNF217 GUCY1B2 LINC00558 TAF1B CIMIP1 CBLN4 SALL4 TFAP2C PDZRN4 PFDN4 PCDH15 SPO11 ADNP MTRNR2L3 ZFP64 LOC727924 SPATA13 HELZ2 PRR20E
PRR20D PRR20C PRR20B PRR20A ZBP1 RBM38 MIR4325 PPP4R1L FNDC11 PTK6 SRMS SOX18 TCEA2 LKAAEAR1 RGS19 FRMPD4 MIR941-4 MIR941-2 MIR941-3 MIR941-1 TPD52L2 ABHD16B MIR4532 MIR3194 C20orf204
PRPF6 UCKL1-AS1 ZNF512B UCKL1 MIR647 SAMD10 MIR1914 ARFGEF2 PMEPA1 PCK1 KALRN PPDPF CTCFL BMP7 RAE1 RCBTB2 NPBWR2 GNAS MIR296 MIR298 GNAS-AS1 OPRL1 GOLGA2P7 LOC440300 LINC00494
STMN3 LOC100506384 TNFRSF6B EEF1A2 DOK5 CYP24A1 CSE1L STX16-NPEPL1 STX16 NPEPL1 ASAP2 RAB22A ZGPAT LIME1 SLC2A4RG DNAJC5 MIR4758 MIR4533 COL20A1 KCNQ2 NELFCD CHRNA4 ARFGAP1 MIR4326 FLJ16779
MIR124-3 YTHDF1 NKAIN4 MIR3196 BIRC7 PPP1R3D FAM217B SYCP2 APCDD1L CABLES2 RBBP8NL RPS21 ARFRP1 LINC00029 LINC01056 MIR1257 ATP9A PREX1 MIR646HG RTEL1 RTEL1-TNFRSF6B NFS1 ROMO1 EDN3 CTSZ
ATP5F1E ZNF831
